Organism: Mus musculus
Source: Enrichr library KOMP2 Mouse Phenotypes 2022
Set type: genes associated with a phenotype
Resource: https://www.mousephenotype.org/

Genes (16):
- Aldh2 (aldehyde dehydrogenase 2, mitochondrial)
- Bhlhe40 (basic helix-loop-helix family, member e40)
- Cd200 (CD200 molecule)
- Cibar1 (CBY1 interacting BAR domain containing 1)
- Dop1b (DOP1 leucine zipper like protein B)
- Elk4 (ETS transcription factor ELK4)
- Elmod1 (ELMO/CED-12 domain containing 1)
- Entpd1 (ectonucleoside triphosphate diphosphohydrolase 1)
- Gys2 (glycogen synthase 2)
- Hint1 (histidine triad nucleotide binding protein 1)
- Mindy1 (MINDY lysine 48 deubiquitinase 1)
- P2rx7 (purinergic receptor P2X, ligand-gated ion channel, 7)
- Prmt1 (protein arginine N-methyltransferase 1)
- Rpia (ribose 5-phosphate isomerase A)
- Setmar (SET domain without mariner transposase fusion)
- Sidt2 (SID1 transmembrane family, member 2)

Gene list: Decreased Circulating Glycerol Level (MP:0003442)
